Bubalus mindorensis: curated Gene Ontology annotations
Source: UniProt-GOA
Evidence codes: ISS sequence or structural similarity

mitochondrial inner membrane (cellular component, GO:0005743)
- MT-CYB (Cytochrome b): located in, ISS
